# protoporphyrinogen oxidase activity, oxygen as acceptor

Organism: Xenopus laevis
Source: Gene Ontology annotations
Aspect: molecular function
Evidence codes: IEA electronic annotation

Catalysis of the reaction: 3 O2 + protoporphyrinogen IX = 3 H2O2 + protoporphyrin IX.

Genes annotated directly (1):
- ppox.L (protoporphyrinogen oxidase L homeolog): enables, IEA

Identifier: GO:0004729
Synonyms: oxygen-dependent protoporphyrinogen oxidase activity
Parent terms: is a oxidoreductase activity, acting on the CH-CH group of donors, oxygen as acceptor; is a protoporphyrinogen oxidase activity
